Curated Gene Ontology annotations of one organism
Evidence codes: EXP inferred from experiment; IDA direct assay

cytoplasmic vesicle (cellular component, GO:0031410)
- BBE1 (Reticuline oxidase): located in, EXP PMID:24240298

isoquinoline alkaloid biosynthetic process (biological process, GO:0033075)
- CYP719A3 (Trifunctional (S)-stylopine synthase 2/(S)-nandinine synthase/(S)-canadine synthase): involved in, IDA PMID:17250743
- CYP719A5 (Cheilanthifoline synthase): involved in, IDA PMID:18854999
- CYP82N2v2 (Protopine 6-monooxygenase): involved in, IDA PMID:22421633
- CYP719A2 ((S)-stylopine synthase 1): involved in, IDA PMID:17250743

(S)-canadine synthase activity (molecular function, GO:0047056)
- CYP719A3: enables, EXP PMID:17250743

(S)-cheilanthifoline synthase activity (molecular function, GO:0047053)
- CYP719A5: enables, IDA PMID:18854999

(S)-nandinine synthase activity (molecular function, GO:0102632)
- CYP719A3: enables, IDA PMID:17250743

(S)-stylopine synthase activity (molecular function, GO:0047052)
- CYP719A3: enables, IDA PMID:17250743
- CYP719A2: enables, IDA PMID:17250743

protopine 6-monooxygenase activity (molecular function, GO:0047087)
- CYP82N2v2: enables, IDA PMID:22421633

Organism: Eschscholzia californica
